Relations of Homo sapiens GLCE in curated interaction databases, through Pathway Commons

GLCE interacts with ARL6IP1 (IntAct/BioGRID) [PMID 30021884]; ATP5F1B (IntAct/BioGRID) [PMID 30021884]; BAG4 (IntAct/BioGRID) [PMID 25640309]; BCAR3 (IntAct/BioGRID) [PMID 25640309]; C1orf54 (BioGRID) [PMID 33961781]; CASP8 (IntAct/BioGRID) [PMID 25640309]; CCL3 (BioGRID) [PMID 33961781]; CDK5RAP3 (BioGRID) [PMID 33961781]; CLEC12B (BioGRID) [PMID 33961781]; CTBP2 (BioGRID) [PMID 30585266]; DEFA5 (IntAct/BioGRID) [PMID 28514442, 33961781]; ELAVL1 (BioGRID) [PMID 19322201]; ERBB2 (IntAct/BioGRID) [PMID 25640309]; ESR1 (IntAct/BioGRID) [PMID 25640309]; FBXO7 (BioGRID) [PMID 27503909]; FGFR2 (IntAct/BioGRID) [PMID 25640309]; FGFR4 (IntAct/BioGRID) [PMID 25640309]; GINM1 (IntAct/BioGRID) [PMID 26186194, 28514442, 33961781]; GPIHBP1 (BioGRID) [PMID 33961781]; H1-0 (IntAct/BioGRID) [PMID 30021884]; HAUS7 (IntAct/BioGRID) [PMID 26186194, 28514442, 33961781]; HEATR3 (BioGRID) [PMID 33961781]; HFE (BioGRID) [PMID 33961781]; HLA-DRA (BioGRID) [PMID 33961781]; INTS3 (BioGRID) [PMID 33961781].
GLCE interacts with KDM8 (BioGRID) [PMID 33961781]; PAX2 (IntAct/BioGRID) [PMID 25640309]; PDGFRA (BioGRID) [PMID 33961781]; PEX19 (IntAct/BioGRID) [PMID 26186194, 28514442, 33961781]; PPM1D (IntAct/BioGRID) [PMID 25640309]; PRKD2 (BioGRID) [PMID 30652415]; RAMP3 (BioGRID) [PMID 33961781]; RB1CC1 (IntAct/BioGRID) [PMID 25640309]; SAAL1 (BioGRID) [PMID 33961781]; SCGB2A2 (BioGRID) [PMID 33961781]; SLF2 (BioGRID) [PMID 33961781]; SMIM5 (BioGRID) [PMID 33961781]; TGOLN2 (BioGRID) [PMID 35696571]; TMEM59 (BioGRID) [PMID 33961781]; TMPRSS13 (BioGRID) [PMID 33961781]; TNIK (IntAct) [PMID 31413325]; TNPO2 (BioGRID) [PMID 33961781]; TNPO3 (BioGRID) [PMID 33961781]; TRIM67 (BioGRID) [PMID 36215168]; XPO4 (BioGRID) [PMID 33961781].